Organism: Homo sapiens
Source: Rat Genome Database disease ontology annotations
Evidence codes: EXP inferred from experiment; IAGP association of genotype and phenotype

Genes annotated directly (1):
- WFS1 (wolframin ER transmembrane glycoprotein): EXP from CTD; IAGP from ClinVar; IAGP from OMIM; 31 more

Disease: autosomal dominant nonsyndromic deafness 6
An autosomal dominant nonsyndromic deafness that is characterized by prelingual onset and low frequency progressive hearing loss and has material basis in mutation in the WFS1 gene on chromosome 4p16.
Identifier: DOID:0110584
Synonyms: autosomal dominant deafness 6; AUTOSOMAL DOMINANT NONSYNDROMIC HEARING LOSS 6; Deafness, Autosomal Dominant 14; Deafness, Autosomal Dominant 38; DFNA14; DFNA38
Parent terms: is a autosomal dominant nonsyndromic deafness
